neutral L-amino acid:sodium symporter activity
Homo sapiens, Harmonizome dataset GO Molecular Function Annotations 2025

Link: http://amigo.geneontology.org/amigo/term/GO:0005295
Set type: molecular function
Association: gene-molecular function associations from curated gene annotations
Measurement: association by literature curation

Genes (8):
SLC6A15, SLC38A7, SLC38A4, SLC38A2, SLC6A9, SLC6A5, SLC38A3, SLC38A1
